microRNA set: GO0030163 protein catabolic process
Species: Homo sapiens
Database: miEAA, miRWalk GO mature

microRNAs (50):
hsa-let-7b-5p, hsa-let-7e-5p, hsa-miR-1-3p, hsa-miR-100-5p, hsa-miR-124-3p, hsa-miR-125b-5p, hsa-miR-143-3p, hsa-miR-144-3p, hsa-miR-149-3p, hsa-miR-155-5p, hsa-miR-15b-5p, hsa-miR-16-5p, hsa-miR-181b-5p, hsa-miR-183-5p, hsa-miR-185-5p, hsa-miR-18a-3p, hsa-miR-192-5p, hsa-miR-193b-3p, hsa-miR-215-5p, hsa-miR-26b-5p, hsa-miR-29a-3p, hsa-miR-29c-3p, hsa-miR-302a-3p, hsa-miR-302b-3p, hsa-miR-302c-3p,
hsa-miR-302d-3p, hsa-miR-30a-5p, hsa-miR-30e-3p, hsa-miR-320a-3p, hsa-miR-320c, hsa-miR-324-5p, hsa-miR-331-3p, hsa-miR-335-5p, hsa-miR-339-5p, hsa-miR-361-5p, hsa-miR-375-3p, hsa-miR-424-5p, hsa-miR-451a, hsa-miR-484, hsa-miR-505-5p, hsa-miR-615-3p, hsa-miR-7-5p, hsa-miR-744-5p, hsa-miR-769-3p, hsa-miR-877-3p, hsa-miR-877-5p, hsa-miR-92a-3p, hsa-miR-93-5p, hsa-miR-99a-5p, hsa-miR-99b-5p
